H3K36me3 ES-E14 mm9
Mus musculus, Enrichr library ENCODE Histone Modifications 2015

Set type: genes marked by a histone modification in a cell type, from ChIP-seq
Resource: http://genome.ucsc.edu/ENCODE/downloads.html

Genes (1998):
0610005C13Rik, 0610009L18Rik, 0610030E20Rik, 1110038B12Rik, 1110065P20Rik, 1500011B03Rik, 1600020E01Rik, 1700007J10Rik, 1700007P06Rik, 1700008J07Rik, 1700012D01Rik, 1700034P13Rik, 1700067K01Rik, 1700086O06Rik, 1700094J05Rik, 1700102P08Rik, 1700109H08Rik, 1700110K17Rik, 1810009A15Rik, 1810030O07Rik, 2210016L21Rik, 2310009B15Rik, 2310033P09Rik, 2310057M21Rik, 2410021H03Rik,
2410137M14Rik, 3110009E18Rik, 3110070M22Rik, 4930413G21Rik, 4930444M15Rik, 4930455C13Rik, 4930478L05Rik, 4930513N10Rik, 4930565N06Rik, 4930579G18Rik, 4930594C11Rik, 4931403G20Rik, 4931431C16Rik, 4933406J10Rik, 4933416M07Rik, 4933427D14Rik, 4933430I17Rik, 5330411J11Rik, 5530601H04Rik, 5730405O15Rik, 5730408K05Rik, 5730480H06Rik, 6030458C11Rik, 6330418K02Rik, 6430411K18Rik,
6430550D23Rik, 6430562O15Rik, 8430429K09Rik, 9130221H12Rik, 9230116N13Rik, 9330020H09Rik, 9430083A17Rik, A530013C23Rik, A730008H23Rik, A830082N09Rik, A930013F10Rik, Aamp, Abca7, Abcf2, Abhd1, Abhd11os, Abhd8, Abt1, Acaca, Acad10, Acads, Accs, Acot7, Acrbp, Actb,
Actg1, Actl7a, Actr5, Acyp1, Adam1a, Adarb1, Adat3, Adcy3, Adgrl1, Adh5, Adhfe1, Adi1, Adipor2, Adm2, Adnp, Adrb3, Adsl, AF357355, AF357399, AF357425, Afg3l2, Afmid, Agbl2, AI413582, AI414108,
AI450353, AI467606, AI507597, AI837181, Aifm3, Aimp2, Airim, Airn, Ak2, Akap5, Akr1c21, Akt1s1, Alg1, Alg11, Alkbh3os1, Alkbh4, Alkbh5, Alpl, Alyref, Amdhd2, Amigo1, Amigo3, Amt, Anapc2, Anapc5,
Angptl7, Ankrd2, Ankrd45, Ankrd46, Ankrd49, Ankrd50, Ankrd52, Ankrd61, Anp32b, Anpep, Anxa9, Ap2m1, Ap5b1, Ap5z1, Apbb3, Aph1a, Aplp1, Apobec3, Apoe, Araf, Arap2, Arf6, Arfgap1, Arfgap2, Arfip2,
Arhgap23, Arhgap32, Arhgdia, Arhgdig, Arhgef17, Arhgef25, Arhgef39, Arid1a, Arid3b, Arl16, Arl4d, Armc10, Armc5, Armcx2, Armcx4, Armcx5, Armcx6, Arpc3, Ash1l, Asic1, Aspscr1, Atat1, Atf1, Atf4, Atf5,
Atic, Atox1, Atp2a2, Atp5f1a, Atp5f1b, Atp5if1, Atp5mc1, Atp5pf, Atp6v0c, Atp6v0c-ps2, Atp6v1c1, Atp6v1h, Atxn7l1, Atxn7l3b, AU040972, Aurkaip1, Aurkb, Avil, Avpi1, AY074887, B230119M05Rik, B3galt2, B3galt4, B3gnt4, B4galt2,
B930059L03Rik, Babam1, Bax, Bbs1, BC005624, BC017612, BC017643, BC037034, BC048609, BC055324, Bcap31, Bcas2, Bckdk, Bcs1l, Bex1, Bex3, Bicral, Birc2, Birc5, Bola2, Bola3, Brat1, Brd8, Brd8dc, Bricd5,
Brwd1, Bst2, Btbd6, Bysl, C1qbp, C1qtnf12, C1qtnf5, C330024D21Rik, Ca15, Ca2, Cabin1, Cacna1d, Cacng8, Caml, Caprin1, Capzb, Cars1, Casq2, Cavin4, Cbx3, Cbx6, Ccar2, Ccdc117, Ccdc121, Ccdc136,
Ccdc137, Ccdc154, Ccdc186, Ccdc24, Ccdc62, Ccdc71, Ccdc78, Ccdc97, Cchcr1, Ccn1, Ccn2, Ccnb1ip1, Ccne1, Ccnh, Ccnl1, Ccnl2, Ccnt1, Cct4, Cct6a, Cct7, Cd68, Cd9, Cdc42bpg, Cdc7, Cdca4,
Cdca8, Cdk12, Cdk2, Cdk2ap2, Cdk4, Cdk7, Cdkl4, Cdkn1b, Cdpf1, Cebpzos, Cel, Cenpb, Cenph, Cenpn, Cenpw, Cep135, Cep162, Cetn3, Cfap141, Cfl1, Chac1, Champ1, Chchd10, Chd8, Chek1,
Chek2, Cherp, Chml, Chtop, Ciao3, Ciapin1, Cip2a, Cisd3, Cited2, Ckap2l, Ckap5, Ckb, Cks1b, Clcn1, Clcn6, Cldn15, Cldn20, Cldn4, Clhc1, Clp1, Clpp, Clta, Cmklr2, Cnot1, Cnot12,
Cnot3, Cntf, Coa4, Coa5, Coa7, Cog8, Commd5, Comtd1, Cops7a, Coq3, Coq9, Cox11, Cox15, Cox18, Cox5b, Cox6b2, Cox6c, Cox7b, Cox7c, Cox7c-ps1, Cox8b, Cpt1b, Crebzf, Crlf3, Crybg3,
Cryzl1, Cs, Csk, Csnk1a1, Cstf2t, Ctbp2, Ctsl, Cul4b, Cul7, Cutc, Cxxc1, Cyb561d1, Cyba, Cyren, D030056L22Rik, D130020L05Rik, D17H6S53E, D1Pas1, D330041H03Rik, D430020J02Rik, D4Ertd617e, D730005E14Rik, D7Ertd143e, D8Ertd738e, Dancr,
Dapk3, Dbf4, Dbi, Dbil5, Dbnl, Dbt, Dcaf12, Dcakd, Dck, Dclre1a, Dcxr, Ddah2, Ddi2, Ddit4, Ddt, Ddx24, Ddx28, Ddx39a, Ddx3x, Ddx46, Ddx49, Ddx5, Ddx59, DEAR1, Decr2,
Dele1, Dgcr2, Dgke, Dhfr, Dhrs4, Dhx8, Dhx9, Diaph1, Dido1, Dis3, Dmac1, Dmc1, Dmtn, Dna2, Dnaaf2, Dnah10, Dnai4, Dnajb14, Dnajb4, Dnajc14, Dnajc21, Dnajc22, Dnajc8, Dnajc9, Dnase1,
Dnd1, Dnmt3b, Dnph1, Doc2a, Doc2g, Dok3, Donson, Dph2, Dph7, DQ267102, Dqx1, Dsn1, Dtymk, Dus2, Dusp1, Dusp18, Dusp6, Dvl2, Dxo, Dynll1, Dynlt4, Dyrk4, Dzip1, Dzip3, E030018B13Rik,
E230016M11Rik, E2f1, E2f4, E2f7, E330033B04Rik, Ecm1, Edc4, Edf1, Edrf1, Eef1a1, Eef1akmt1, Eef1b2, Eef1e1, Egr1, Eid2, Eid3, Eif1, Eif1a, Eif2ak2, Eif2b2, Eif3f, Eif3i, Eif3k, Eif3l, Eif4a1,
Eif4a2, Eif4a3, Eif4b, Eif4ebp1, Eif4ebp2, Eif4ebp3, Elac2, Ell2, Elmo3, Elof1, Elp1, Elp2, Eml3, Emsy, Enc1, Enoph1, Entrep3, Epha2, Epop, Erg28, Ergic3, Errfi1, Esco2, Esrp2, Esrra,
Etohd2, Exo1, Exoc3, Exoc8, Exosc10, Exosc6, Ext1, F730043M19Rik, Fadd, Fam174c, Fam229a, Fam43a, Fam89b, Fan1, Farp2, Farsa, Fastkd5, Fat1, Fau, Fbh1, Fbrs, Fbxl13, Fbxl14, Fbxl22, Fbxl6,
Fbxo5, Fbxo6, Fcer1g, Fem1b, Fgd5, Fgf22, Fh1, Fibp, Ficd, Fiz1, Fkbp2, Fkrp, Fnta, Foxd3, Foxk1, Foxo3, Fpgs, Frey1, Frs3os, Fscn3, Fsd1, Ftl1, Ftsj1, Ftsj3, Fubp1,
Fut1, Fzd5, G6pdx, Gaa, Gabarap, Gabarapl2, Gabbr1, Gadd45a, Gadd45b, Gadd45g, Galnt4, Gapdh, Garre1, Gart, Gas5, Gatad2b, Gba1, Gcdh, Gcnt7, Gdap10, Rgs16, Gdi1, Gdpd3, Gemin4, Get3,
Gfer, Gga3, Ggn, Ghitm, Gid8, Gins4, Gjb4, Glra4, Gm10052, Gm10336, Gm10677, Gm10785, Gm11110, Gm11517, Gm11944, Gm12191, Gm12238, Gm12298, Gm128, Gm14023, Gm14137, Gm14379, Gm15350, Gm15401, Gm15417,
Gm15421, Gm15471, Gm16845, Gm16861, Gm16973, Gm16982, Gm17066, Gm19557, Gm19710, Gm20337, Gm2518, Gm3219, Gm38431, Gm4349, Gm5512, Gm5577, Gm5643, Gm5801, Gm5901, Gm6402, Gm6607, Gm6793, Gm9961, Gna13, Gnas,
Gnasas1, Gng14, Gnpda1, Gnptg, Golgb1, Gpaa1, Gpc2, Gpd1, Gpha2, Gpkow, Gpn2, Gpn3, Gpr146, Gpr151, Gpr18, Gpr21, Gps1, Gps2, Gpx1, Grin2c, Gstp1, Gtf2f1, Guk1, H1f10, H2-T24,
H2aj, H2ax, H2az1, H3f3b, Hapstr1, Harbi1, Haspin, Hat1, Haus1, Hax1, Ppox, Hdac4, Hdac6, Hectd3, Helz2, Hes1, Hes6, Hexim1, Hgs, Higd1b, Higd2a, Hint1, Hmces, Hmgb2, Hmgn2,
Hmgxb3, Hmmr, Hnrnpa0, Hnrnpa1, Hnrnpa2b1, Hnrnpa3, Hnrnpd, Hnrnpdl, Hnrnph1, Hnrnpk, Hscb, Hsd17b8, Hsd3b7, Hspa14, Hspa4, Hspa8, Hspbap1, Hspd1, Hspe1, Htr2b, Hus1b, Hyal3, Iars1, Icosl, Ide,
Ids, Ier2, Ier3ip1, Iffo1, Ifi35, Ifitm2, Ifitm5, Ifngr2, Ift46, Ift80, Igbp1, Igflr1, Il17d, Il4i1, Il4i1b, Imp4, Impact, Impdh2, Ing4, Ino80e, Inpp5e, Insl3, Ints1, Ints14, Ints15,
Ints2, Ints5, Ip6k2, Iqcg, Ireb2, Irf2bp2, Irf2bpl, Irf9, Isca1, Isyna1, Itga10, Itgb1bp2, Itpa, Jade1, Jmjd8, Jpt2, Kank2, Kat6b, Katnal2, Kazn, Kbtbd4, Kcnd1, Kcnj13, Kcnj14, Kcnk5,
Kcnk7, Kcnrg, Kctd15, Kdelr1, Kdm4b, Kdm6b, Khdc3, Khdc4, Khdrbs1, Kif14, Kif20a, Kis2, Klf5, Klhdc4, Klhdc8b, Klhdc9, Klhl26, Klhl28, Klhl9, Kpna2, Krtcap3, Kti12, L1td1, Lactb2, Lamb1,
Lamp2, Lasp1, Lcmt2, Lct, Ldhal6b, Ldlrad2, Leap2, Lefty1, Lemd3, Lenep, Lgalsl, Lgr4, Lin28a, LOC106740, Lpar2, Sap25, Lrrc14, Lrrc3, Lrrc4, Lrrc45, Lrrc46, Lrriq4, Lrrtm2, Lsm14b, Lsm7,
Ltc4s, Ly6g5b, M6pr, Macroh2a3, Maged1, Magoh, Mamdc4, Maml1, Mamstr, Man2b1, Map1lc3a, Map3k11, Map3k15, Map4k2, Mapda, Mapk1ip1, Mapk1ip1l, Mapkap1, Marchf6, Marchf7, Mars1, Mat2a, Mblac1, Mcam, Mcf2,
Mcl1, Mcm4, Mcm5, Mcm8, Mcts2, Mdm2, Mdp1, Mea1, Meaf6, Med10, Med11, Med16, Med20, Med23, Med28, Mettl16, Mettl18, Mettl21a, Mfap1a, Mfap1b, Mfap2, Mfng, Mfrp, Mgat4a, Mid1ip1,
Mier1, Mif4gd, Miga1, Mir101a, Mir101b, Mir103-1, Mir103-2, Mir106a, Mir106b, Mir1188, Mir1190, Mir1192, Mir1197, Mir1249, Mir125a, Mir126a, Mir127, Mir1306, Mir130a, Mir134, Mir136, Mir140, Mir144, Mir150, Mir154,
Mir17, Mir17hg, Mir18, Mir181c, Mir181d, Mir183, Mir1839, Mir186, Mir1894, Mir1896, Mir1898, Mir18b, Mir1902, Mir1905, Mir1906-2, Mir1929, Mir1930, Mir1934, Mir194-1, MIR1940, Mir1943, Mir1947, Mir1953, Mir195a, Mir1960,
Mir1964, Mir1966, Mir1967, Mir1968, Mir196a-1, Mir1981, Mir1982, Mir199a-1, Mir19a, Mir19b-1, Mir19b-2, Mir200a, Mir200b, Mir202, Mir20a, Mir20b, Mir215, Mir22, Mir23b, Mir24-1, Mir25, Mir26a-2, Mir26b, Mir27b, Mir290a,
Mir291a, Mir291b, Mir292, Mir293, Mir294, Mir295, Mir296, Mir298, Mir299a, Mir29a, Mir29b-1, Mir300, Mir301, Mir302a, Mir302b, Mir302c, Mir302d, Mir3057, Mir3058, Mir3060, Mir3061, Mir3062, Mir3063, Mir3064, Mir3066,
Mir3067, Mir3068, Mir3069, Mir3070a, Mir3070b, Mir3071, Mir3072, Mir3074-1, Mir3076, Mir3077, Mir3087, Mir3094, MIR3096, MIR3096B, Mir3097, Mir30c-1, Mir30e, Mir3100, Mir3103, Mir3108, Mir3112, Mir32, Mir320, Mir323, Mir324,
Mir328, Mir329, Mir335, Mir337, Mir341, Mir343, Mir3473d, Mir3474, Mir34a, Mir3572, Mir363, Mir367, Mir369, Mir370, Mir374b, Mir374c, Mir376a, Mir376b, Mir376c, Mir377, Mir379, Mir380, Mir382, Mir409, Mir410,
Mir411, Mir412, Mir421, Mir429, Mir432, Mir433, Mir434, Mir451a, Mir453, Mir467f, Mir485, Mir493, Mir496a, Mir497, Mir5098, Mir5114, Mir5121, Mir5123, Mir5134, Mir5136, Mir540, Mir541, Mir546, Mir654, Mir664,
Mir665, Mir668, Mir674, Mir677, Mir678, Mir686, Mir697, Mir7-1, Mir700, Mir702, Mir704, Mir706, Mir707, Mir708, Mir709, Mir719, Mir758, Mir761, Mir770, Mir877, Mir882, Mir92-1, Mir92-2, Mir93, Mir96,
Mir98, Mir99b, Mirg, Mirlet7a-1, Mirlet7d, Mirlet7e, Mirlet7f-1, Mirlet7f-2, Mirlet7g, Mis18a, Mkks, Mknk2, Mlf2, Mllt1, Mlx, Mmab, Mmp14, Mgat2, Mogs, Mpp4, Mpv17l2, Mpzl2, Mrm2, Mrpl10, Mrpl12,
Mrpl15, Mrpl16, Mrpl17, Mrpl20, Mrpl34, Mrpl41, Mrpl46, Mrpl49, Mrpl51, Mrpl55, Mrpl58, Mrps11, Mrps18b, Mrps2, Mrps21, Mrps24, Mrps7, Mrto4, Msantd4, Msh3, Msi2, Mss51, Mt1, Mt2, Mta1,
Psap, Mterf4, Mtf2, Mtfp1, Mthfr, Mto1, Mtrf1l, Mvp, Mybl2, Mydgf, Myg1, Myl12b, Mymx, Myo18a, Myo9b, Naa25, Naa30, Naaladl1, Naca, Nampt, Nanog, Nap1l1, NAT6, Ncapd2, Ncapg2,
Nckipsd, Ncor1, Ndor1, Ndst1, Ndst2, Ndufa7, Ndufaf8, Ndufs1, Ndufs3, Ndufs7, Ndufs8, Ndufv1, Ndufv3, Neat1, Necab3, Necap1, Nek2, Neu1, Neurl2, Ngdn, Nhlrc1, Nhlrc2, Nid2, Nif3l1, Nip7,
Nipsnap1, Nit1, Nit2, Nkiras1, Nkiras2, Nlgn3, Nlk, Nlrc3, Nlrp9c, Nnat, Noazfp, Nodal, Arc, Nol7, Nop10, Nop16, Nop56, Nop58, Noxo1, Noxred1, Npb, Npcd, Npff, Nphs1, Nphs1os,
Npm3, Nras, Nrbp2, Nsd3, Nsmce3, Nsun5, Nt5dc2, Ntn1, Nucks1, Nudcd2, Nudt1, Nudt17, Nup210l, Nup62, Nusap1, Nvl, Nxf1, Nyap1, Oaz1, Oaz1-ps, Ogdhl, Oip5, Omp, Opn1sw, Or55b3,
Or6x1, Orai1, Orai3, Ormdl2, Oscp1, Otud6a, Otud6b, Ovca2, Oxld1, P4hb, Pacrgl, Paox, Papola, Papolb, Parp1, Parp10, Parp2, Pars2, Particl, Pcbp1, Pcbp2, Pcdhgc3, Pcdhgc4, Pced1a, Pcgf1,
Pck2, Pcna, Pcnt, Pcnx3, Pcyt2, Pdcd5, Pdf, Pdhb, Pdia2, Pdrg1, Pecam1, Peg10, Pelo, Pex39, Pex5, Pfas, Pfdn2, Pfdn6, Pgbd5, Pigf, Ggt1, Phf14, Pias2, Pibf1, Pigo,
Pigyl, Pim1, Pip4k2c, Pip5kl1, Pitpnm1, Pla2g10os, Pla2g1b, Pla2g4b, Platr14, Platr21, Platr7, Plekha4, Plekha7, Plin2, Plpp5, Pmch, Pmf1, Pml, Pnkd, Pnldc1, Pnma1, Pnma5, Pnpla6, Pnrc2, Pofut4,
Poldip3, Pole3, Polg2, Rpa2, Polr1d, Polr2a, Polr2g, Polr2j, Polr2k, Polr3b, Polrmt, Pop1, Pop7, Ppdpf, Ppia, Ppih, Ppil4, Ppp1ca, Ppp1r10, Ppp1r14b, Ppp1r15a, Ppp1r18, Ppp2r2d, Ppp2r5b, Ppp4r3a,
Ppt2, Pradc1, Praf2, Prdm10, Prdm2, Prdx2, Prdx6, Preb, Prelid1, Prkcsh, Prmt1, Prmt3, Prmt5, Prmt7, Proca1, Prodh, Prpf31, Prpsap1, Prpsap2, Prr22, Prr7, Prrc2b, Prss41, Prss42, Psmb10,
Psmb3, Psmb6, Psmb7, Psmc1, Psmc5, Psmd13, Psmd2, Psmd3, Psmd6, Psmd8, Psme3, Psmg1, Psmg3, Psmg4, Pspn, Pstpip2, Ptch1, Ptgfrn, Ptma, Ptms, Ptov1, Ptrh1, Pttg1, Purb, Pwwp2a,
Pycard, Qars1, Qtgal, Rab11fip3, Rab11fip4os2, Rab24, Rab25, Rab2a, Rab34, Rab40c, Rab7, Rabep2, Rabggta, Rabggtb, Rad23b, Ran, Rars1, Raver1, Rbbp6, Rbbp7, Rbck1, Rbm15, Rbm15b, Rbm22, Rbm3,
Rbm3os, Rbm4, Rbm4b, Rbmx2, Rbmxl1, Rbmxl2, Rbx1, Rcc2, Rce1, Rdh13, Rdh5, Rdm1, Rec8, Recql4, Reep2, Renbp, Rep15, Rex1bd, Rfc3, Rfc4, Rfk, Rfng, Rhbdl1, Rheb, Rhot2,
Rian, Rida, Rilp, Rint1, Riox1, Rlf, Rmi1, Rmnd5b, Rmp24, Rnaseh2a, Zfp36, Rnf151, Rnf17, Rnf181, Rnf187, Rnf41, Rnps1, Rom1, Rpf2, Rpl10, Rpl12, Rpl13, Rpl15, Rpl22l1, Rpl23,
Rpl24, Rpl27, Rpl29, Rpl30, Rpl35a, Rpl36al, Rpl36a, Rpl37a, Rpl37rt, Rpl39, Rpl41, Rpl8, Rplp0, Rplp1, Rplp2, Rplp2-ps1, Rpp25, Rpp25l, Rpp38, Rps12, Rps13, Rps15, Rps19bp1, Rps2, Rps20, Rps26,
Rps27a, Rps28, Rps29, Rps4x, Rps6, Rps6kb2, Rps9, Rrh, Rrn3, Rsrp1, Rtel1, Rtl1, S1pr2, Saal1, Sap18, Sap18b, Sarnp, Sars2, Sart3, Scai, Scamp4, Scarna10, Scarna13, Scarna6, Scarna8,
Scarna9, Scgb3a1, Sdc4, Sde2, Sdf2l1, Sdhd, Sec61b, Secisbp2, Selenoh, Selenoi, Sephs2, Serbp1, Serf2, Set, Setd1a, Setd1b, Setx, Sf3a3, Sf3b2, Sf3b5, Sgce, Spp1, Sh3bp5l, Sh3d19, Shq1,
Sinhcaf, Sipa1l2, Sirt3, Sirt5, Six4, Ski, Slbp, Slc15a4, Slc22a13b, Slc25a11, Slc25a18, Slc25a40, Slc25a5, Slc27a3, Slc29a1, Slc2a4rg-ps, Slc35a4, Slc38a12, Slc39a6, Slc39a7, Slc3a2, Slc41a1, Slc45a4, Slc4a1ap, Slc52a2,
Slc7a3, Slc7a6os, Slco4a1, Slx1b, Slx4, Slx4ip, Slx9, Smad3, Smarcad1, Smarcd1, Smc3, Smc4, Smg5, Smg8, Smim22, Snapc5, Snd1, Snhg1, Snhg12, Snhg3, Snhg5, Snhg6, Snhg8, Snhg9, Snora16a,
Snora19, Snora20, Snora21, Snora23, Snora24, Snora26, Snora28, Snora2b, Snora30, Snora31, Snora33, Snora34, Snora36b, Snora41, Snora43, Snora44, Snora47, Snora52, Snora5c, Snora61, Snora62, Snora64, Snora65, Snora68, Snora69,
Snora70, Snora74a, Snora75, Snora78, Snora7a, Snora81, Snord100, Snord104, Snord11, Snord110, Snord111, Snord12, Snord15b, Snord16a, Snord17, Snord19, Snord2, Snord22, Snord23, Snord32a, Snord33, Snord34, Snord35a, Snord35b, Snord37,
Snord38a, Snord42a, Snord42b, Snord45b, Snord45c, Snord47, Snord49a, Snord4a, Snord52, Snord53, Snord57, Snord58b, Snord61, Snord65, Snord66, Snord67, Snord68, Snord69, Snord7, Snord70, Snord71, Snord72, Snord73a, Snord73b, Snord8,
Snord83b, Snord85, Snord87, Snord88a, Snord88c, Snord89, Snord90, Snord91a, Snord92, Snord93, Snord95, Snord99, Snrnp40, Snrnp70, Snrpc, Snrpg, Snw1, Snx16, Snx17, Snx18, Snx19, Snx22, Sox2, Sox4, Spaca4,
Spaca6, Spag1, Spata13, Spata25, Spata32, Spcs2, Spcs3, Spg7, Spint2, Spire1, Spmap1, Spmip1, Sppl2b, Sprtn, Spry2, Spryd4, Spsb2, Sra1, Src, Srebf2, Srp14, Srpk1, Srprb, Srrt, Srsf1,
Srsf2, Srsf3, Srsf5, Ssbp1, Ssbp3, Ssbp4, Ssmem1, Ssna1, Ssr2, Stag3, Star, Stard5, Stip1, Stk11, Stk35, Stk35os1, Stkld1, Stmp1, Stoml1, Stoml2, Stpg4, STRA13, Strap, Stxbp4, Styxl2,
Sult1a1, Sumf2, Sumo3, Supt16, Supt20, Supt7l, Svil, Syce1l, Syne4, Szrd1, Tab1, Tada3, Taf1, Taf10, Taf1c, Taf7, Taf8, Tagln, Tapbp, Tardbp, Tbc1d17, Tbc1d22bos, Tbc1d25, Tbcc, Tbx3,
Tbx6, Tbxa2r, Tcea3, Tcf7, Tcp1, Tdrd12, Tdrkh, Tecr, Tedc1, Tedc2, Tektip1, Tepsin, Terf1, Tet1, Tex19.1, Tex52, Tex54, Tfpt, Thada, Thap11, Them6, Thoc2l, Thpo, Thumpd1, Ticam1,
Tigd3, Tigd5, Timcc, Timeless, Timm10b, Timm50, Timm8b, Timmdc1, Tk1, Tle5, Tm6sf2, Tma7, Tmc4, Tmc5, Tmc6, Tmed7, Tmem101, Tmem106a, Tmem125, Tmem147, Tmem14c, Tmem164, Tmem179b, Tmem185b, Tmem190,
Tmem198b, Tmem203, Tmem204, Tmem209, Tmem230, Tmem234, Tmem235, Tmem253, Tmem267, Tmem33, Tmem38a, Tmem50a, Tmem80, Tmem81, Tmem86b, Tmem97, Tmsb10, Tmsb4x, Tnfrsf18, Tnfrsf25, Tnfrsf4, Tnfsf13, Tnfsf9, Tnk2os, Tnni3,
Togaram1, Tomm20, Tomm5, Tomm7, Top1, Top2a, Topbp1, Tpd52, Tpi1, Tpx2, Tra2b, Traf4, Traip, Trak1, Trappc6b, Trex1, Trh, Trib3, Trim27, Trim39, Trim59, Trim65, Triml1, Trir, Trmt1,
Trmt11, Trmt13, Trmt44, Trmt5, Trmt6, Trmt61a, Trp53inp1, Trpc2, Tsc22d1, Tsc22d2, Tsr3, Tssc4, Tssk3, Tstd1, Ttc16, Ttc19, Ttc32, Tti1, Tuba1a, Tuba1b, Tubb2b, Tubb4b, Tufm, Tusc2, Tut1,
Txlna, Txn2, Tyms, Uba2, Ubap1l, Ubc, Ube2c, Ube2e3, Ube2frt, Ube2g2, Ube2l3, Ube2q1, Ube2s, Ube2v1, Ube2z, Ubfd1, Uba52, Ubl4a, Ubox5, Ubqln2, Ubr5, Ubxn1, Uchl4, Unkl, Uqcrq,
Urb2, Urm1, Usb1, Usp20, Usp27x, Usp7, Usp9x, Utf1, Utp23, Utp25, Utp3, Vamp2, Vapb, Vars1, Vcpip1, Vipas39, Vmn2r29, Vps13b, Vps13d, Vps18, Vps37a, Vps39, Vsig2, Wbp1, Wdr18,
Wdr43, Wdr45, Wdr46, Wdr55, Wdr75, Wdr76, Wdr77, Wdr82, Wnk1, Wnk4, Wwtr1, Xab2, Xist, Xkr6, Xrcc1, Xrcc2, Xrra1, Ybx1, Yju2b, Ypel1, Ypel3, Yrdc, Ywhab, Ywhaq, Yy1,
Yy2, Zbed6, Zbtb12, Zbtb2, Zbtb24, Zbtb3, Zbtb41, Zbtb48, Zbtb8os, Zc2hc1b, Zc3h10, Zc3h11a, Zcchc10, Zcchc14, Zcchc17, Zdhhc24, Zdhhc8, Zdhhc9, Zfp111, Zfp157, Zfp202, Zfp229, Zfp251, Zfp281, Zfp319,
Zfp35, Zfp36l2, Zfp446, Zfp451, Zfp593, Zfp593os, Zfp599, Zfp61, Zfp64, Zfp646, Zfp652, Zfp653, Zfp655, Zfp668, Zfp672, Zfp687, Zfp692, Zfp696, Zfp7, Zfp708, Zfp740, Zfp750, Zfp771, Zfp775, Zfp869,
Zfp870, Zfp874a, Zfp940, Zfpl1, Zglp1, Zic3, Zkscan17, Zkscan8, Zmat2, Zmym1, Zmym2, Znfx1, Znrd2, Zpr1, Zrsr2, Zrsr2-ps1, Zscan10, Zscan18, Zscan25, Zswim7, Zswim9, Zyx
